Organism: Mus musculus (genes given as human orthologs)
Source: Harmonizome
observed phenotypes of transgenic mice collected from mouse phenotyping studies

CHD7 (rathke's pouch hypoplasia; underdevelopment or reduced size of Rathke's pouch, usually due to a reduced number of cells (Mammalian Phenotype Ontology, MP_0013350))
FGF2 (loss of glutamate neurons; loss of the neurons that utilize glutamate as a neurotransmitter, commonly due to an apoptotic event (Mammalian Phenotype Ontology, MP_0003248))
EYA1 (absent vestibular ganglion; absence of the group of bipolar sensory nerve cell bodies concerned with equilibration that form a swelling on the vestibular part of the eighth cranial nerve in the fundus of the internal acoustic meatus (Mammalian Phenotype Ontology, MP_0004299))
CXCR4, CCN3, PECAM1, PTGIS, SLC14A2 (kidney vascular congestion; obstruction of the normal flux of blood within the blood vessel network of the organ of secretion (Mammalian Phenotype Ontology, MP_0000532))
CDX1, NKX3-2, PAX1 (abnormal ventral tubercle of atlas morphology; any structural anomaly of the conical ventral projection on the arch of the atlas (Mammalian Phenotype Ontology, MP_0004658))
CCBE1, EPO, IKZF1, JARID2 (decreased fetal derived definitive erythrocyte cell number; reduced number of fetal liver derived enucleated erythrocytes, which mature in macrophage islands within the liver, enucleate, and then enter the bloodstream; these resemble adult erythrocytes in that they are small (3- to 6- times smaller than primitive erythrocytes) and produce adult hemoglobins (Mammalian Phenotype Ontology, MP_0011243))
ARL6 (decreased striatum area; reduced size of a large cluster of dopaminergic nerve cells, consisting of the caudate nucleus and the putamen, that controls movement, balance, and walking (Mammalian Phenotype Ontology, MP_0012468))
PRKG1, SST (abnormal stomach fundus morphology; any structural anomaly of the region of the stomach that lies above the cardiac notch that functions to store undigested food and to collect stomach gases produced by chemical digestion (Mammalian Phenotype Ontology, MP_0010778))
ADIPOR2, BSCL2, G0S2, SIK3, TNKS (decreased renal fat pad weight; less than average weight of the encapsulated adipose tissue associated with the kidney (Mammalian Phenotype Ontology, MP_0009303))
HTATIP2 (increased neuroblastoma incidence; greater than the expected number of a malignant neoplasm characterized by immature nerve cells of embryonic type, occurring in a specific population in a given time period (Mammalian Phenotype Ontology, MP_0002039))
CDX2 (increased colon hamartoma incidence; greater than the expected number of benign focal malformations in the colon in a specific population in a given time period; results from faulty colonic development, and is composed of an abnormal mixture of tissue elements, or an abnormal proportion of a single element normally present at that site (Mammalian Phenotype Ontology, MP_0002043))
NKX6-3, SLC26A9, SYTL2 (abnormal gastric surface mucous cell morphology; any structural anomaly of the mucus secreting epithelial cells that line the luminal surface of the stomach and the gastric pits which secrete mucus and HCO3- to protect the gastric surface from the acidic environment of the stomach (Mammalian Phenotype Ontology, MP_0004137))
PIKFYVE, PITX2 (abnormal superior vena cava morphology; any structural anomaly of the principal vein draining blood from the upper portion of the body and delivering it to the right ventricle of the heart (Mammalian Phenotype Ontology, MP_0006064))
FZD4, SOX2, TP63 (abnormal esophageal squamous epithelium morphology; any structural anomaly of the scaly epithelial layer of the esophagus (Mammalian Phenotype Ontology, MP_0000469))
GHRHR (decreased somatotroph secretory granule number; decreased number of vesicles derived from the golgi that contain somatotropin growth hormone to be released at the cell surface (Mammalian Phenotype Ontology, MP_0008436))
AIP, FOXO3, MEN1 (increased prolactinoma incidence; greater than the expected number of a pituitary adenoma characterized by secretion of prolactin, occurring in a specific population in a given time period (Mammalian Phenotype Ontology, MP_0003505))
FGFR2, GPR161, LRP6, TP63 (absent apical ectodermal ridge; missing the multilayered ectodermal region at the tip of a limb bud necessary for the proper development of the underlying mesenchyme (Mammalian Phenotype Ontology, MP_0001677))
ACADL, ECI1, NEU4 (increased unsaturated fatty acid level; elevated concentration of unsaturated aliphatic monocarboxylic acids derived from or contained in esterified form in an animal or vegetable fat, oil or wax; unsaturated fatty acids commonly have a chain of 4 to 28 carbons which possess one or more double or triple bonds between carbon atoms (Mammalian Phenotype Ontology, MP_0005283))
TCF21 (abnormal branching involved in alveolar sac morphogenesis; anomaly in the process in which the terminal alveolar sacs are generated (Mammalian Phenotype Ontology, MP_0011037))
PSEN1, ZFPM2 (supravalvar pulmonary trunk stenosis; diffuse constriction or narrowing of the pulmonary trunk distal to the pulmonary valve (Mammalian Phenotype Ontology, MP_0010459))
CHUK, RINT1, XPA (increased skin squamous cell carcinoma incidence)
GSC, PRRX1 (small malleus manubrium; reduced size of the handle of the malleus (Mammalian Phenotype Ontology, MP_0008376))
CDH3, ESR2, ZNF613 (mammary gland alveolar hyperplasia; overdevelopment or increased size, usually due an increased number of cells of the sac-like structure of the mammary gland that secretes milk after pregnancy (Mammalian Phenotype Ontology, MP_0001884))
DSG3, KRT4, TP53, TRAF3IP2 (abnormal mucosal lining of the mouth; any structural anomaly of the mucus -secreting tissue that lines the oral cavity (Mammalian Phenotype Ontology, MP_0003745))
TBXT, WNT3A (absent tail bud; missing the primordial region of the embryo that arises to form the tail of the adult (Mammalian Phenotype Ontology, MP_0012063))
NRG1 (absent mandibular nerve; missing third division of the trigeminal nerve (Mammalian Phenotype Ontology, MP_0001067))
ATP7A (increased intestine copper level; a greater accumulation of copper in intestinal tissue compared with controls (Mammalian Phenotype Ontology, MP_0010247))
NR3C1 (enlarged adrenocortical cell nuclei; nuclei of the cells of the cortex of the adrenal gland are larger than normal (Mammalian Phenotype Ontology, MP_0008292))
SUMO1 (abnormal pml bodies; alteration in structure, number or location of the subnuclear structures associated with functions including transcription, DNA repair, viral defense, stress, cell cycle regulation, proteolysis and apoptosis (Mammalian Phenotype Ontology, MP_0008886))
LOX, MRTFB, TLL1 (abnormal descending thoracic aorta morphology; any structural anomaly of the part of the aorta that extends from the arch of the aorta to the diaphragm, and from which arises numerous branches that supply oxygenated blood to the chest cage and the organs within the chest (Mammalian Phenotype Ontology, MP_0009868))

Collection: MPO Gene-Phenotype Associations
